# nucleus organization

Organism: Candida albicans SC5314
Source: Gene Ontology annotations
Aspect: biological process
Evidence codes: IMP mutant phenotype

A process that is carried out at the cellular level which results in the assembly, arrangement of constituent parts, or disassembly of the nucleus.

Genes annotated directly (2):
- MYO2 (myosin 2): acts upstream of or within, IMP PMID:12583918
- RAD54 (DNA-dependent ATPase): acts upstream of or within, IMP PMID:21951709

Further genes annotated to more specific terms (41):
ACC1, C6_01020W_A, CAALFM_C104200CA, CAALFM_C111250WA, CAALFM_C200790CA, CAALFM_C302760CA, CAALFM_C306520CA, CAALFM_C403850WA, CAALFM_C405160CA, CAALFM_C502780WA, CAALFM_C600560WA, CAALFM_C602930WA, CAALFM_C702780WA, CAALFM_CR00230WA, CAALFM_CR02610CA, CAALFM_CR03930CA, CSM1, CTA1, EPT1, FAS2, FEN1, HDA1, HST2, HST3, JEM1,
KAR3, KAR5, KIN3, PGA63, POM152, RRP8, SHP1, SIR2, SKP1, SMP2, SNF7, SPO7, SPT23, USO5, VPS22, VPS4

Identifier: GO:0006997
Synonyms: nuclear organisation; nuclear organization
Parent terms: is a organelle organization
Child terms with annotated genes: karyogamy (7); nuclear envelope organization (24); nuclear pore organization (5); nucleolus organization (8)
